Organism: Homo sapiens
Source: Harmonizome dataset DGIdb Drug Targets 2026
Set type: drug
Association: protein-drug associations by data aggregation and curation
Measurement: association by data aggregation

Genes (13):
- GRK6 (G protein-coupled receptor kinase 6)
- GRK7 (G protein-coupled receptor kinase 7)
- GRK1 (G protein-coupled receptor kinase 1)
- GRK3 (G protein-coupled receptor kinase 3)
- GRK2 (G protein-coupled receptor kinase 2)
- PRKCH (protein kinase C eta)
- GRK4 (G protein-coupled receptor kinase 4)
- PRKCZ (protein kinase C zeta)
- PRKCB (protein kinase C beta)
- PRKCE (protein kinase C epsilon)
- PRKCG (protein kinase C gamma)
- PRKCA (protein kinase C alpha)
- PRKCD (protein kinase C delta)

Set: BALANOL
Link: https://dgidb.org/results?searchType=drug&searchTerms=BALANOL
